# MP_DECREASED_PRIMARY_OVARIAN_FOLLICLE_NUMBER

Organism: Mus musculus
Source: MSigDB 2026.2.Mm, Mammalian Phenotype Ontology

fewer than normal numbers of the ovarian follicle that is characterized by the presence of a single layer of granulosa cells

Members (29):
- Cpeb3 (cytoplasmic polyadenylation element binding protein 3)
- Nsmf (NMDA receptor synaptonuclear signaling and neuronal migration factor)
- Smad3 (SMAD family member 3)
- Mei4 (meiotic double-stranded break formation protein 4)
- Sohlh1 (spermatogenesis and oogenesis specific basic helix-loop-helix 1)
- Polr3h (polymerase (RNA) III (DNA directed) polypeptide H)
- Rec114 (REC114 meiotic recombination protein)
- Scai (suppressor of cancer cell invasion)
- Lep (leptin)
- Tmco1 (transmembrane and coiled-coil domains 1)
- Ranbp9 (RAN binding protein 9)
- Bmi1 (Bmi1 proto-oncogene, polycomb ring finger)
- Hsf2bp (heat shock transcription factor 2 binding protein)
- Hmmr (hyaluronan mediated motility receptor (RHAMM))
- Prop1 (paired like homeodomain factor 1)
- Safb (scaffold attachment factor B)
- Top6bl (TOP6B like initiator of meiotic double strand breaks)
- Tbpl2 (TATA box binding protein like 2)
- Sycp2l (synaptonemal complex protein 2-like)
- Brip1 (BRCA1 interacting protein C-terminal helicase 1)
- Fshr (follicle stimulating hormone receptor)
- Bnc1 (basonuclin zinc finger protein 1)
- Redic1 (regulator of DNA class I crossover intermediates 1)
- Atr (ataxia telangiectasia and Rad3 related)
- Irs2 (insulin receptor substrate 2)
- Spidr (scaffolding protein involved in DNA repair)
- Rnf111 (ring finger protein 111)
- Prlr (prolactin receptor)
- Sohlh2 (spermatogenesis and oogenesis specific basic helix-loop-helix 2)

Exact source: MP:0011125
